nkd1
Danio rerio, FishEnrichr library GO Biological Process 2018

Set type: genes annotated to a Gene Ontology biological process

Genes (16):
- nipblb (NIPBL cohesin loading factor b)
- si:dkey-231j24
- gpx4b (glutathione peroxidase 4b)
- rab8b (RAB8B, member RAS oncogene family)
- eaf2 (ELL associated factor 2)
- dact3a (dishevelled binding antagonist of beta catenin 3a)
- jade1 (jade family PHD finger 1)
- tcf7l1a (transcription factor 7 like 1a)
- eaf1 (ELL associated factor 1)
- si:ch211-168f7
- btk (Bruton tyrosine kinase)
- prdm5 (PR domain containing 5)
- si:ch211-244c8
- tnfaip3 (tumor necrosis factor, alpha-induced protein 3)
- lbx2 (ladybird homeobox 2)
- sybu (syntabulin (syntaxin-interacting))
